Organism: Homo sapiens
Source: Harmonizome dataset GO Biological Process Annotations 2025
Set type: biological process
Association: gene-biological process associations from curated gene annotations
Measurement: association by literature curation

Genes (12):
ABI3, DAPK1, DLEC1, KLF4, LAPTM5, PLK5, PRDX2, RBMS3, RELA, SPI1, TNFRSF10B, ZNF395

Gene set: defense response to tumor cell
Reactions triggered in response to the presence of a tumor cell that act to protect the cell or organism. (Gene Ontology, GO_0002357)
Link: http://amigo.geneontology.org/amigo/term/GO:0002357
